# LDB1 (LIM domain binding 1) (part 1 of 7)

Organism: Homo sapiens
Source: GTRD 20.06
Method: at least one ChIP-seq meta-cluster of the factor in the promoter, -1000 to +100 bp from the transcription start site

Bound genes (17909):
ENSG00000257477, AC020659.2, HS3ST3A1, WDR53, ENSG00000259677, OSGEPL1-AS1, LOC780529, CLVS1, RAMP2, OSBPL9, HCST, ATXN7L3B, FADD, PRODHLP, REEP3, ZNF232, KARS1, CYSLTR2, ENSG00000256984, CLOCK, IQCH, SYN2, LOC124902727, PEX11B, RBM15B,
ENSG00000156273, SMAD5, KMT5B, ATG7, LOC124901582, AC012157.2, ABCF2, AC012368.1, ZCCHC17, TMEM14C, ATRNL1, ZNF451, WWP1-AS1, RN7SL589P, ABRAXAS1, FTSJ3, CEP43, FAM117A, ENSG00000267737, TAOK2, CLDN5, ARPP21, ENSG00000229598, POLQ, AL592078.1,
APEX1, ENSG00000225138, SDHC, SIX4, FAF2, RING1, PJA2, LBX1, USP6NL, CSK, DHX38, LACC1, ENSG00000255730, GTF2E1, ELP6, ENKUR, LOC124901990, RAB11B-AS1, ASH2L, ENSG00000228350, ENSG00000228274, CD1C, CTDSPL, SORBS3, KCP,
ZNF790, WDR70, FBXL5, ENSG00000260274, GPR162, CD82, DHRS4L1, CCDC116, NAGLU, AL121944.1, SYNE1, RNU6-1105P, VPS51, NUP153, TBCD, CROCCP3, KIAA0825, CENPBD1P, NUF2, PTPRB, AL162412.1, AC121338.1, ABCA7, TWF2, HAUS1,
COL6A1, AGK-DT, PLEKHF1, MTRFR, ANKRA2, UXS1, HNF4G, RAD21, SLC35F6, SGK1, UBQLN1-AS1, HAUS5, NAALADL2, TBC1D22A, DHTKD1, PCDH1, EPHB3, FUBP1, GHRLOS, SEC23B, PSMB7, WIPF1, ENSG00000231531, PSMA3-AS1, LINC02481,
RIC1, AC103794.1, ROPN1L, IFRD1, WDR48, ENSG00000260093, OXCT1, TRBJ1-5, CFAP418-AS1, LOXL3, MYO5A, CEP85, IREB2, ENSG00000245322, ZBTB6, ENSG00000240063, PTOV1-AS1, RPL19P14, LINC01159, ENSG00000227036, POLR2F, CDC73, ENSG00000263958, RYK, PDK3,
AC005540.1, SLC25A46, LOC105370061, C1orf53, ZNF529, ENSG00000214584, ENSG00000253362, WDR44, PRPF39-DT, HEMGN, YPEL5, CCDC169-SOHLH2, CHAF1B, KEAP1, POLA1, C10orf90, HPCAL4, PITRM1, WASHC2A, ENSG00000252850, DCN, AIMP2, TMSB15A, POLE3, POLR3E,
FNBP1, LMO7-AS1, KANK2, PEA15, ACKR2, ENSG00000249240, XPO4, BTG2, FKBP2, GPR89P, RPS6KA4, AC011473.2, PLPPR2, HDGF, LGR6, SIAH1, RNA5SP158, ENSG00000272677, MRPL39, AKAP1-DT, ENSG00000244036, ACY1, CTSF, RPSAP36, SH3BGRL,
MPP4, LAX1, ANKRD63, SNORD83B, POPDC2, ENSG00000283189, AMIGO2, AC013553.4, SPMIP9, SPAAR, ENSG00000237887, TSPAN10, SNX8, SETX, CCND3, NSUN4, TDRKH, SPECC1, HNRNPC, ADGRD1, ZNF821, LOC124904695, RPL39, MAP2K1, RFX1,
DTX3L, ENSG00000281501, LOC124905170, LFNG, GPHN, ZNF77, ATRAID, SNHG31, FBXO33, ABHD5, CNPPD1, FANK1-AS1, ADAP1, C9orf163, RBM7, HMGB1, ENSG00000223282, PNPO, SFMBT1, MTCL2, LOC101929270, COL7A1, B4GALNT1, CBX3P2, ADAT3,
NUP160, ENSG00000255085, POLD2, NICN1, KLF2P2, RNU1-1, ANGPTL4, SNORD84, ABCG2, AC087362.2, NEIL3, ENSG00000251079, LINC01116, CASP8, RCOR1, ENSG00000256500, PITPNA-AS1, ALDH1A3-AS1, CYB5B, LINC02226, HEXD, RELT, BANF1, MSX1, PRMT7,
OXA1L-DT, ARL17B, AC100778.3, SNAP91, PRRT4, AC074044.1, ENTREP3, FAM221A, SLA, SLC38A7, TFAP2C, ZNF696, KLK4, ZC3H12C, IL20RA, AL022313.2, LRRC51, ENSG00000255136, TRGV1, JUP, COPB2-DT, MT-TT, GMFB, TMEM184C, ARMH1,
ENSG00000233613, SEPTIN7P2, CSRNP1, FGF5, ASXL2, KCNQ1, SEC61A1, NDUFA1, QTRT1, AC008897.2, PPP1R13B, MIRLET7I, PPP1CB, MDH2, RAB27B, ENSG00000124224, DGCR8, MRM3, SNORD101, EIF4EBP3, CLTC, FBXO24, PRC1, MNS1, SNHG4,
PLK2, LAPTM4A, CYB5D2, AP5M1, TOR2A, SNORA26, PTGDR2, NECTIN2, ADD1, ENSG00000219392, RBMS1, HSP90AA1, SLC25A53, CHI3L2, CPA6, LOC105370777, COG6, AK3P3, HTD2, RIT1, AC012506.2, LRCH4, FANCB, ADCY6, GK5,
CFAP157, RFX7, TNRC6C, EPS8, ENSG00000260018, MIR3140, AC009495.3, COQ10B, SUMO3, FOXD3-AS1, MB, RNF168, ENSG00000267280, MIA2-AS1, AC243571.2, CCDC124, ENSG00000255050, MT1H, TONSL, PRAME-AS, ENSG00000260103, CSRNP2, PTBP2, TMED1, UNC119B,
MRPL10, NUFIP1, GCC1, ENSG00000228236, AC022784.3, SAXO5, MECP2, RGMB-AS1, GFPT2, COP1, DYNC2LI1, PDGFA-DT, AL591845.1, ENSG00000280671, BMP6, MIR3913-1, RNU2-6P, ZBED1, FAF1, RPL7A, RTL5, VPS72, CALM1, PHF20, NAA25,
SLC7A5, GARIN5A, METTL27, NEDD1, ENSG00000226557, NOCT, AC011498.3, RAD18, COASY, PBXIP1, AL357033.3, DPYD, MADD, CMTM4, FBXO5, AL445309.1, RRP8, C8orf33, APOBEC3C, FAM120C, PBK, TMEM184B, AC080162.1, CRYZL1, SYK,
KATNIP, SNORA21, ENSG00000224662, STX8, HFM1, CA1, CCDC138, C8orf44, ZFYVE19, TMEM208, CEP95, CHEK2, ENSG00000260565, LY6K, RN7SL104P, SLC25A6, RNU6-8, AC008741.1, GPSM2, AC135371.1, GRN, ETS1, AKIP1, PRSS21, PIK3R6,
ZDHHC11, ARHGAP33, HRK, ZNF341-AS1, COXFA4, ENSG00000271707, ZNF780B, AQP4-AS1, ZC3H11A, LSP1, WDR73, EIF6, ENSG00000228015, ENSG00000231881, AL139246.5, ELAPOR1, TPRA1, MATN3, NDUFAF4, ZNF174, SNAI3, DPEP2, POLI, SNORA14B, MAIP1,
SBNO2, ENSG00000259577, LINC00921, DRC8, ZC3HC1, MRPL15, PHF10, XXYLT1, WAC, ENSG00000224484, ZBTB43, MIR7850, ZNF408, SMARCA4, AL136368.1, NKAP, FBXO7, ENSG00000244061, SMAD4, ERCC6L2-AS1, RLIG1, ARHGAP1, TPK1, DUSP14, TSC22D3,
PIGV, ENSG00000233720, DLL1, CALHM6, KIFC1, ALOX12B, MYOM1, HMOX2, ENSG00000188850, AREL1, HYAL3, TXNRD3, STAP1, SMIM14-DT, ZBTB34, APBA1, PMF1-BGLAP, MIR323A, ENSG00000260285, CDK19, CYP3A4, PPP4R1, RPL7L1, MRPS15, KPNA2,
MTHFD1L, GALNT16, GORAB-AS1, KCNJ11, UTS2B, PDPK1, DDX39B-AS1, C19orf48P, ATG3, RABEPK, ENSG00000179082, RNU6-746P, STAT5A, RNA5SP307, ICA1L, AL160291.1, AL121892.1, ENSG00000267905, ARB2A, CAMK2N2, SLC26A6, APPL2, ENSG00000244619, ENSG00000270321, SDK2,
PDE5A, CDK5RAP3, ZDHHC6, TRIM38, KAT6A, ENSG00000176700, PES1, COA6-AS1, CHURC1-FNTB, ZNF699, SAFB2, ENSG00000228485, COMT, VPS35, DEAF1, ITPR2, ZNF263, ENSG00000213731, LINC01140, RN7SL215P, LOC101927253, DLEU1-AS1, TIE1, HUNK, ENSG00000278778,
PAK6-AS1, RHOJ, TTC39A, CCNI, RRP12, KIFC2, AKAP8, SNHG7, CNTNAP3B, TBC1D30, UGGT1, ANKHD1-DT, RHEX, INPP5D, USP45, LOC124902453, CCNA1, AL050403.2, FRG1HP, MTMR9LP, DNAJC3-DT, HGD, PEX11G, GAS5, EFCAB3,
NCLN, GUCY1B1, EFHB, GET1, ATAD3B, NUP93, MBD4, CPSF3, FAM32A, ENSG00000141979, TPP2, KLHDC2, MTOR, SRP68, CAPN1-AS1, SIGLECL1, PLEKHB1, AC106028.2, ENSG00000230731, FAM174A, LOC107984010, AL442128.2, EIF3E, LINC00385, CEP68,
NUP214, PFDN4, POLR1H, LSG1, ENSG00000148362, DANCR, LRRC4, EMC1, TRIM69, ENSG00000256861, SDHAP3, NSUN2, PCMT1, YIPF3, ENSG00000282827, AC245014.3, TBPL1, EARS2, NFE2L1, LINC01271, BICDL1, FBXL6, TSPAN15, AL512625.2, AR,
CCT6P3, IGSF11, MYL12A, ARL1, CDK6, PPIL4, STEAP1, TET3, SENP5, CDK11B, FAM222B, ARFGEF2, NSUN5P1, LINC02112, TIRAP-AS1, SLC38A10, TNFRSF10A, MIR6768, NMD3, ENSG00000255234, KLHL9, SLC39A6, RNA5SP280, CTSK, PTPRH,
ATP5MGL, LMF1, KLK13, TAF11, AP1M1, ENSG00000261459, PIAS1, DCAF12, ACAP2, SGCB, AP000808.1, PIPOX, LRRC46, CILK1, TEX9, UBE4B, MRPS31, DGLUCY, MAF, POLR3K, SFI1, PEPD, MIR5091, PALD1, JUNB,
RAP2C, ZNF571, LOC105374042, DMAC2, SCAMP4, TMEM220-AS1, FZD4, AFAP1L1, CHRM3-AS2, PPP2CA, NSMCE2, ARPC5, TGIF2, SND1, ENSG00000206828, ALDH5A1, AL035420.3, ROBO3, USB1, TMEM202, AC019131.1, MIR3124, RIN3, RNU7-143P, SERTAD3-AS1,
CDK13, ENSG00000253395, SNORD23, AL512347.1, ENSG00000232504, BMS1P1, AP3M2, PTP4A2, HHIP-AS1, ENSG00000254536, ENSG00000244039, TBILA, DOK6, AC073050.1, NSD2, ADORA3, EPCIP-AS1, RNA5SP148, LYSMD2, DPEP1, CCDC102B, DGCR6, LINC02193, HRH2, NBR1,
MORC2-AS1, NCKAP1L, ORAI3, HMGXB3, SERHL2, SLC52A3, WDR18, CHRNA7, KLHL2, ENSG00000279799, ENSG00000270562, MIR1538, ENSG00000268267, ENSG00000270876, H2AC4, RNU6-247P, LOC124900256, RN7SL629P, USP51, AC078850.2, UCHL5, ZNF76, CHD1L, ATXN3, RN7SL89P,
TMEM70, DMAC2L, AC084035.1, SLAIN1, ENSG00000241146, BAZ1A-AS1, ENSG00000223401, AMDHD1, SLC25A3, KIAA0319, NEUROD2, ZNF843, SLC35D4, PIK3R3, MST1R, AC073896.4, PORCN, ENSG00000203497, TXN2, MANF, SPOUT1, TJP2, MOB3A, USP41P, ZNF850-DT,
CLDND1, KLHDC8B, AC020931.1, CHCHD3, GGACT, BOC, CPEB3, UNC13B, SLC35E1, LIPA, FAM229A, AL606491.1, RBM14, ZNF574, RASSF2, TFAP2E-AS1, AC010504.1, SQLE-DT, ENSG00000272752, BANF2, TMEM64, TNRC18, DXO, DUSP1, LCOR,
SNHG33, DHRS4-AS1, ADAT2, IGBP1, PIP5K1B, ZKSCAN2, ENSG00000257341, SEC24B-AS1, GTF3C6, BALR6, SMAD3, CCDC162P, MAP2K5, ENSG00000230530, EFTUD2, BRD8, PTPN12, AC092807.3, SMIM2-AS1, ATP1A1, MED28, ZNF688, CBR3-AS1, ENSG00000250362, AC133550.3,
MED18, ADCY3, EI24, MAP1A, TK2, PYGO1, PRR5, WDR74, AC022007.1, RPS2, PARP14, RWDD2A, SNORD98, CCDC88A, PTK2B, ADGB, SEC22C, AL451085.1, MORN3, VPS26BP1, NDUFB2-AS1, ENSG00000280890, AC091045.1, VKORC1, ENSG00000258051,
MTCO1P40, GNB4, AC015912.3, ENSG00000270202, ENSG00000249141, NCAPH, ANKS1A, RESF1, PRXL2B, ZNF324B, NPPB, IL1RN, IL1R1, TEDC1, ZDHHC22, FOXRED1, DMGDH, LRRC24, BAIAP3, AL445471.2, MKLN1-AS, MED6, LARP1, CYP39A1, VASH1,
TCAM1P, TLE6, SLAMF8, PHF20L1, GAS2L1, MGAT3, MTHFD2L, RHOBTB2, EGLN1, NUDT16, TSSK6, LINC00886, HYLS1, STK4, FIBP, TIMP2, TRBJ1-6, CHAC2, ZNF629, CDC42BPG, NFE4, MCC, KCTD21-AS1, TRDD3, BMP2K-DT,
TST, SRBD1, AC016773.1, EIF2S3, TDRKH-AS1, TMEM52, ABCE1, ACSL3, GIT1, CDC37, RRAGB, ENSG00000214875, LENG9, LINC00954, DPM2, KRABD3, LOC107984948, HSD17B10, NR0B1, KIF15, ENSG00000271853, VTI1B, ENSG00000224187, PPP2R5D, ACTR2,
ENSG00000277527, MIR6881, MPHOSPH10, GIN1, ZNF165, ENSG00000260657, ENSG00000230955, GNAI2, LHPP, CT70, PIM2, TRIM56, CEP97, RNASEH2A, ENSG00000269054, EIF2B3, R3HDM1, LOC101928053, SEC14L5, DMWD, CCHCR1, DOP1A, CENPN, MSH2, PPP1R2,
RPS18P14, ANKMY1, PSMD6, ARHGEF3, GFI1B, BICRA-AS2, C1orf232, AC005785.1, MAPK1, NF2, FRYL, KCTD14, CIRBP, FARP2, LINC01356, IGLV2-8, LOC124900217, HPS1, CERK, FIRRM, ENSG00000278982, DDX54, UNC79, AC008875.1, GTF2IRD1,
MSL2, CAPG, PPTC7, ENSG00000267477, GNG5B, STOX1, ENSG00000255144, DDX23, MNMIP1, CRBN, AL358473.1, ENSG00000283208, ENSG00000214759, PSPH, GALNTL5, MTCH1, HSD17B6, TCF19, USP48, ZFHX4-AS1, CAMKK1, LINC02090, SGK2, RNA5SP392, IP6K2,
HGS, ARID4B, CST9, TTLL3, OSBPL7, ENSG00000255231, MTCO3P12, PACS2, STON1-GTF2A1L, CCDC33, NAGK, MCTS2, FAM151B, PPIL1, E2F1, ME1, RPL4, SESTD1, THBS3, EIF3F, ATAT1, SKIC8, SCOC, TRMT11, CFAP251,
DHRS9, RELL1, ANKRD36BP2, ENSG00000277782, OSMR, KMT5A, AOAH, GID8, AC104365.3, ENSG00000235734, NOA1, CIDECP1, LOC105372295, ZFYVE9, ENSG00000261071, CD300LB, SPECC1-DT, ENSG00000279300, USP35, ZNF444, PROSER2, DAP, IGLV3-25, HMMR, EML5,
C10orf55, RAB15, EGFL7, WWC2-AS2, BRD7, THNSL1, P2RY14, CASC8, C6orf52, COPB1, LOC124902629, AP004550.1, LOC730668, ANO7, AC016257.1, SPI1, RAB1B, Metazoa_SRP, GTF2H3, RN7SL346P, RWDD3, ATP5PD, ARHGAP42, MBOAT2, DAB2,
BOP1, NTN1, STX10, CCER1, PTCD2, SNAP29, DNAI2, ICAM3, HSPBP1, N4BP2, DDX18, DUSP11, AC006449.6, RAD9B, AC013731.1, ACOT9, DOCK10, HADHB, NSA2, USF2, ENSG00000254780, SLC25A12, RNF32, SYT17, CARNMT1,
ZNF771, ALG13, MTIF3, SP7, NFKB2, POLD4, RACGAP1, CALB1, SOCS2, SLC30A4, ZNF319, ATP2A1-AS1, MEFV, CAPZB, KRT36, AL139142.1, RPL7, SNRPB2, G6PC1, AC137630.3, ZDHHC3, ITGA6, CD164, NOP56, ENSG00000230690,
FRG1BP, ENSG00000224418, PLBD1, MCM4, IGHV3-57, CORO2A, TOM1, B3GNT8, SREK1IP1, VPS13B-DT, MRPL32, SMPD2, MYL6, PTRH1, IQCE, IL40, ENSG00000229862, RPS7P9, CYP4F12, MIR6165, TBC1D25, ENSG00000226239, SDCBP, AL157832.1, MARVELD1,
LRAT, GNL1, ZNF8, IGKV2-30, NDUFV1, ST13, RPL15, TXNDC17, CSGALNACT1, DUS2, CCNL1, IFIT2, FOS, GDA, UMPS, LOC124906892, ENSG00000213904, ZFP42, JMJD4, ENSG00000227135, DNMBP, AC090527.3, MAN1B1, ATPAF1, MRPS34,
ENSG00000260352, RBM6, SYT8, MR1, NMT2, ECE2, NPHP3-AS1, RMI1, ITPRIP, MAML3, SDC1, ENSG00000226856, ENSG00000255300, FJX1, LINC02995, TMCC2, LOC105371956, GNAI3, DPP8, AC108142.1, CLEC4G, ENSG00000225446, AC044802.2, FAM86JP, VAV1,
DFFA, SERTAD1, OTOP2, SYNGR3, SRM, ZNF717, SLC25A42, SEZ6L2, NMRAL1, PRMT5-DT, RNU6-323P, AC013724.1, BARHL1, ENSG00000249206, ENSG00000230641, EID2B, KSR1, ZNF628, NQO1, SMIM7, AC008525.2, PPP1R14B-AS1, TCTN1, AC100830.2, ENSG00000236200,
L3MBTL3, PPP4C, CTIF, MIR3682, AC114488.3, ARHGEF7, ATP5MF, ZBTB37, PIP4P2, ENSG00000283525, AC012150.1, ENSG00000279570, ADGRG5, AC083880.1, HTR2A, CPLANE1, MGC16275, ENSG00000145075, GFPT1, DOCK4, ENTPD3-AS1, KIDINS220, ENSG00000245552, GALNT11, RNY3P11,
ENSG00000269516, PEBP1, FARSB, LINC02987, KLF10, SMCR8, ENSG00000253553, LY86-AS1, ENSG00000260537, FRAT1, EMC7, WNT2B, SPEF1, ENSG00000198923, LINC01630, TMEM150A, LINC01278, AC133919.2, PLEKHA7, FAM169A, H4C12, ENSG00000256566, RPL8, EIF3A, SLC33A2,
KIAA1586, ZNF668, ZNF890P, TOMM6, BBS9, CHTF8, ACSF3, ENSG00000250129, TMEM253, ENSG00000251445, SRGAP2B, RNU2-63P, MGC12916, ATF6, USP46, BCL10, SIK3, MIR2113HG, CEP152, HEATR5A-DT, ANKRD36, TRMO, TRAPPC2B, PNRC1-DT, HAUS6,
AC010336.1, C10orf95-AS1, TMEM222, CIROP, SLC2A9-AS1, LINC00896, UMODL1-AS1, PRRC1, RNU6-883P, BAZ2A, ECRG4, TAF1, TRIM39, PSMD12, TRDMT1, APTX, AGL, PTCD1, ITGB3BP, SLC35B1, CNNM4, BRD10, NOS3, ANKH, BORCS5,
KIF13B, CCDC112, MCAT, PRR4, TRBV20OR9-2, MIR4789, IGLV3-9, SLC39A13, DIS3L, C1R, AMOTL1, DIABLO, GRIPAP1, GRAMD2A, KIF2A, PPM1K, ANKLE2, ORC6, CCR10, LSM6, ENSG00000256646, ENSG00000270591, P2RX5-TAX1BP3, COL1A1, FGF16,
AC006026.3, ENSG00000279422, AL133387.1, MIR4669, CFLAR-AS1, RNA5SP424, CHRNB2, CETN3, USP20, PLOD1, SNAPC2, HSPA6, RNU5A-1, KANSL1-AS1, WRNIP1, TRBV7-2, RRAGC, EIF4A1P12, ENSG00000253695, ENSG00000234402, PRKAR2A-AS1, PRH1, NHP2, NBPF12, NUCB1,
ENSG00000259784, ENSG00000268364, AC012615.1, SLC67A2, GSTO1, PCDH7, SHOX2, LOC105377203, CFAP90, PROSER3, ZBTB11, LOC100422519, AGPAT4, SPRING1, LYAR, GSN, AIM2, HPDL, BTAF1, RNPS1, MCMBP, RPS9P4, RAB20, AL162741.1, ARRDC3-AS1,
NT5C1A, IARS1, AL157414.1, RIPOR3-AS1, IFI35, ANKFY1, EXOG, STRN4, ELOVL4, FBXO41, ENSG00000279901, ENSG00000238094, TIGD4, MIR758, MIR320A, CXCR4, RNVU1-6, AKNAD1, LRP4-AS1, UPF3B, IGSF8, ZNRF4, ENSG00000204791, NME3, BCL9,
ZNF211, POMGNT1, AL451042.1, QTMAN-AS1, MEX3D, PABPC4, ZKSCAN3, ENSG00000233858, ENSG00000236617, APBB1IP, METTL8, RN7SL760P, OR1X1P, AMD1, INTS4, CCDC78, GALM, ENSG00000283619, AC005920.2, BRD4, MATN1, AMN, CADM2, EIF5, ENSG00000261553,
TUBD1, PTGES2-DT, FMO1, ANKRD24, AC061961.1, HEATR5A, VEGFA, TSLIG2, BRMS1L, THAP9-AS1, CFAP57, ENSG00000256407, NOP16, LHB, QTGAL, AP5B1, AC091271.1, TMEM52B, RASGEF1B, C1orf220, ENSG00000267858, MIR3202-2, THAP6, P4HA3, CYP2C19,
GDF5, TRIM14, CXCL1, ENSG00000281760, ARPC1A, ARMC2, SLC9A1, NBEAL2, EIF4A2, TBL3, E4F1, SCUBE1, DYRK1A, ENSG00000225253, SLC49A4, CBX2, PPA1, HERC1, PSG7, RPL36A, ENSG00000196741, ABI2, HIBADH, ENSG00000226314, ANXA4,
ZMAT5, MED1, LINC01504, ENSG00000237436, ACSS1, TPI1P2, ST6GAL1, SNX25, INTS13, MELTF, FITM2, PITHD1, TMEM214, TEP1, CCDC15, ENSG00000245526, AC026355.3, RNU1-2, ENSG00000229921, CASP6, MTREX, METTL26, TACC1, SEPTIN7, ENSG00000255182,
NUDT14, RDH13, STRAP, TSHR, ENSG00000228323, ENSG00000243766, WTAP, EGFR-AS1, ASAP1, TMIGD3, ARSG, CHD4, DHRS4L2, BUB1B, OCA2, ENSG00000197582, TOR4A, NFKB1, EPPK1, RNA5SP208, LINC00578, ENSG00000258633, ENSG00000241695, UBASH3B, CELSR2,
ZNF280D, ENSG00000203435, ZFP36L2, LOC101929536, CFAP184, LOC124906379, CCNE2, ZNF518A, XRCC1, RNASEH2B, CT75, CPNE2, LRG1, DUS1L, AMANZI, JAM3, SECTM1, LSS, U2SURP-AS1, ATF5, SRF, RAVER1, ENSG00000235818, UBOX5-AS1, SELENBP1,
AP001120.1, SPINT1, PPP1R15B, UBE2N, SAP30BP, AC013451.2, ENSG00000227160, BRD3OS, DAPK2, HCCS, ENSG00000228616, CMAS, FAM66B, RPL27AP2, LSM5, TIPARP, AC004771.4, DNAH14, RNF44, DDX17, SIRT6, SFRP4, ENSG00000253866, ZBTB10, SCN1B,
ONECUT3, BNIP1, CRYGN, INKA2, RTL10, FAM120B, PPP1R36, RN7SKP155, MRPL21, DDOST, WNT9A, OTUD7B, TOB1, AC016738.1, CUL1, HACD1, AL109976.1, PPP3R1, KCNE3, XPOTP1, RPL6P13, RBM48, IPCEF1, RGL3, CHERP,
ALDH1A3, SLC25A19, AC135050.5, CLMP, MORN4, AL359979.1, RNU6-163P, ENSG00000267282, TFIP11, PIWIL4, SPON2, ENSG00000229715, COA4, ZNF746, SLC38A5, PCM1, SPSB1, AL137009.1, AL034428.1, CYFIP1, B4GAT1-DT, PPP1R21, EPHA1-AS1, GUSBP1, AC079352.1,
METRNL, TICAM1, ENSG00000251431, AAR2, ARHGEF37, SNAPC5, RPTOR, LINC03100, ENSG00000224886, SHH, ENSG00000236008, EMC3, CCL5, DUT-AS1, PRDM15, SETMAR, GALNT14, DENND10, BNIP3L, RNA5SP298, ACAA2, SMIM10L2A, HNRNPM, ANKRD34A, PEX10,
SACK1G, SLC35A5, ZNF703, SLC16A13, UBL5, NGFR-AS1, RIOK2, ZBTB7C, ZNF343, MDGA1, LMBR1L, MIR3976HG, NUTF2, CHGB, FAM86HP, AL449423.1, HLA-DRB1, AC105137.2, EPM2A-DT, ENSG00000256591, ABR, LOC122526780, SERAC1, ENSG00000230165, ADNP,
IFT52, MDN1, ENSG00000254680, TRD-AS1, ENSG00000273004, MRPL20-AS1, SLC60A2, CTBP2, FOXK2, IER2, VMA12, PTGR2, ECHDC1, ECEL1P2, HARBI1, LINC00652, CSTB, ENSG00000250474, ILF3, CRHBP, SNU13, RIMS3, ENSG00000267321, CUL9, MIR378D2HG,
ENSG00000273472, ABLIM1, MX1, AC005840.2, ENSG00000281359, NME9, RPGR, AC092117.1, SMAD7, RMP24, PTGR1, IRAK3, THOC2, C10orf105, SIGLEC6, ENSG00000268744, ANGEL1, LAMA5, RNU6-195P, GAA, CTXN2, OTX1, PHLDA3, HNRNPA3P16, LOC105376805,
PRDM4, C1RL-AS1, C9, PNMA3, MBNL2, RPLP2P4, MAP2K2, POM121, SLC12A9-AS1, CAMK2B, AC137630.2, UBE2L3, GLMP, LINC02777, ENSG00000257941, TGFB2, AP3B1, DCLK2, MZT1, C4orf36, DRAM1, ZNF141, GAK, PTGES3L-AARSD1, FRMD4A,
ARMCX5, CAPZA2, CXorf58, KDELR1, SLC39A1, SCML4, WDPCP, ENSG00000254819, NXF1, RAB4B, GTF2E2, AC006511.4, LYRM9, GIT2, TENT5C-DT, LDLRAP1, MRNIP-DT, NAXE, AL139349.1, RTF2, ENSG00000260765, AVPR1B, ANXA2R, CSRP2, TDRD7,
SPATA13, LGI3, CEMP1, ZFYVE26, CELSR1, PRKAR2B, SYNDIG1L, ENSG00000248903, SMG5, TCERG1, OSCAR, CNR1, TTC17, ADCY4, ENSG00000236777, TRAPPC14, NF1P6, NCR1, KRABD2, RAB3IP-DT, BTG3-AS1, FCGRT, AC093484.2, ADCK2, MPV17,
AP005432.2, C6orf47, DNM3, HMBOX1, RPL32P23, GSN-AS1, DDX59-AS1, LOC124903931, BBS12, CACNA1G, ZNF672, TAF5L, PRG2, TEX38, RNU6-92P, RNA5SP180, ENSG00000261485, LOC101927018, NINJ1, LAMA3, TCF7L1, XIRP2, TEN1, EP300-AS1, RN7SL653P,
TACR2, CLUHP5, TINF2, CTNND1, TTC14, AL137060.3, LINC02739, AC064836.3, RIOK3, LNX2, CKMT2-AS1, AF186192.3, ZNF805, CAMKMT, IPO5, ENSG00000279396, AC084125.3, NPC1, MAP3K2-DT, SIL1, AC073389.1, RPS2P15, MVB12A, ENSG00000260498, MAST2,
CCN2, MAPT, SEC14L2, RAB2B, FAM91A1, AL136982.7, TNC, MTMR3, FREY1, R3HDM2-DT, AC007834.1, CDC37L1, SKP2, MED25, ENSG00000272410, ENSG00000282836, XKR7, TBX4, HBS1L, TWIST1, PARP3, CCDC91, NOL11, ZNF554, EIF4H,
AC010198.1, LPXN, PPP6R2, TRAK1, ZNF549, ZBED5, CRY2, TMEM106C, AC099811.5, SLC45A3, AL365295.1, LINC02372, AP002433.1, USP31, IER5L, CKAP2-DT, BEST3, ALG10, ZFAT, NFU1, GZMA, TMEM121B, TRPV2, TCEANC2, PARP16,
ZNF57, CHRD, ENSG00000112541, TBC1D17, LINC02210-CRHR1, HSPA5, PRKD3-DT, COPS3, ENSG00000227078, CDK9, ADGRG1, ENSG00000258647, FCGR1A, ORMDL1, GINS4, CHST11, ENSG00000267852, AMOT, ADPRS, ALDH16A1, GIMAP5, ENSG00000260219, AC024909.1, UPRT, DLX4,
UBAC1, CUEDC2, RNF180, CYB561A3, CEP104, TRAFD1, PSCA, CZIB-DT, FAM171B, TNFRSF21, MIR4999, TSPEAR-AS1, CRYBG3, APBA3, MLKL, MIR4289, IGHVII-60-1, LINC02610, CLDND2, DIAPH1, AP000282.1, RNA5SP146, FKBP5, KIF23, MCRS1,
DHX35, TMEM35B, CCDC157, LILRA1, ENSG00000259843, NOL10, TCF4-AS1, RPL32P3, ENSG00000242242, HTT-AS, TMEM260, PLK5, NUFIP2, AC013394.1, ZNF517, LINC01778, CCR7, ZNF213-AS1, GALK2, SLITRK5, FAS, SSR4P1, ENSG00000279753, HCG15, TFB1M,
AKT1, LRCH3, PIP4K2A, PPARG, GPT2, ENSG00000230313, FGF12-AS1, SIGLEC10, RNASET2, ENSG00000248101, ENSG00000272980, S100PBP, S1PR4, PCGF3-AS1, MCOLN2, E2F4, UBE2J2, MTND4LP21, ALPK1, TMEM192, CSNK1G3, GTF2IRD1P1, ZNF202, RHOG, CENPP,
ZNF56P, ENSG00000263748, ENSG00000231304, MLLT3, TBC1D10B, TRMT61B, LOC105369728, LIMS1-AS1, IGFBP4, TBCCD1, ARHGAP5, MED13, NSD1, MYEOV, SP110, MTARC2, SLC15A4, ENSG00000248925, TMCC1, SLC9A9-AS1, SEC62, MED29, GSK3B-DT, TARS3, CTSB,
ATP5F1E, CCDC22, LINC01426, SELENOO, RSL1D1, NPL, FKBP1A, ORC3, C1QTNF4, FANCD2, ZNF280B, LINC00869, CLASP1, AC013727.1, AC011840.3, MICAL2, LPO, LCA5, SPEN, AC068898.1, ENSG00000236813, VIRMA, GSAP, ZNF785, SLC25A45,
AC084824.3, L3MBTL1, WARS1, RBM38, FAHD1, MEMO1, YIPF4, AC233280.1, ENSG00000228466, RPL23AP82, GDF15, ENSG00000257303, ENSG00000267048, ENSG00000283445, AC114956.3, SLC66A2, NRBP2, DENND3, CPA1, PPP1R10, SMIM47, ENSG00000280152, ST8SIA5-DT, CENPS-CORT, DNTTIP1,
ENSG00000201384, SRGAP2, ZNF706, ENSG00000253852, ENSG00000145391, SLC35B4, SEL1L2, ZBTB35, TNFRSF11A, TRGV7, CD44, CDK6-AS1, CRYBG1, MIR3188, AADACP1, LIMK2, ZNF524, ENSG00000198788, STARD5, RAD1, GART, PAOX, ZNF266, PET100, ODC1,
TM2D2, AP001178.1, IL6ST, SNORD42B, SLC25A17, PPBPP2, CSF1, FZD4-DT, CMTM8, AC008443.4, RAG2, EXOC1, IRX4-DT, TES, IL17C, NIN, ASCC3, CELSR3, ALDH4A1, RCHY1, CRACR2A, PWWP3A, S100A12, RAB7B, LOC107985433,
AK9, ARHGEF6, THAP8, WSCD2, AL445685.1, NHLRC4, MEX3B, ANKRD22, ITIH4, FYTTD1, BBS7-DT, ASGR1, LRP5, RABAC1, ENSG00000197943, SKA2, ENSG00000249773, ENSG00000267278, EIF2B2, ANXA6, MMP2, AC091059.1, GCNT2P1, RSPH14, ZNF683,
SEPTIN3, NPHP1, ARHGEF11, ERGIC2, ATF4, ITPK1, KIAA2013P1, RAB5C, UBE2B, WDR83, AC018761.2, ATF2, PPP6R3, ERH, GGA2, CARS1, SYDE2, COX6B1, MAP3K12, ZNF430, PAX4, LSM1, POFUT1, OTUD6B, DZANK1,
RFX5-AS1, SFTPD, FAM20B, MIR4519, DCTN6, ENSG00000256632, MRPL44, MYO9A, NSL1, TAX1BP3, XPO5, CEP41, C22orf39, UBE3A, PACRGL, FGD4, TARM1, TXLNA, ENSG00000238123, CD59, CSNK1G2, RNF213, WDR12, ASF1B, PDXDC1,
AGFG2, ENSG00000228327, ENSG00000142539, TBC1D8, RAB33B-AS1, ENSG00000214772, C4orf46, LINC01980, TDP2, UCP2, SYNRG, CDK17, SPATC1, SS18L1, ABHD8, AC002091.1, SNORA44, NRN1, ABLIM2, ENSG00000274798, DDX19A, BRWD3, COL2A1, DNAJA2, CDK16,
NCOA1, CHKB-CPT1B, AL139099.4, LOC124900285, LOC105378242, SSR3, MRPL27, RHEB, FBL, RNF130, SCIMP, ENSG00000279431, ZNF547, AC073176.1, LSM14A, AC211476.2, NR2F6, TIMM23, ZNF84, ZCCHC8, GMDS, BASP1-AS1, H3C13, AP1S1, TIGD1,
RNU6-692P, ENSG00000197536, ENSG00000266441, ENSG00000283263, IQSEC1, ENSG00000266728, PLPPR5, MAT2B, ENSG00000263731, USP38-DT, ENSG00000267656, FOSL1, KLHDC1, CST7, MIR3155A, UBOX5, CCDC40, DENND5A, PRMT9, VSIG10, BAHD1, MFSD8, ATP6V0A1, MEAF6, ARHGAP15,
GPR146, FYB2, CDIP1, USP33, PABPC1L, LYG2, AC112176.1, MIR548AA1, MFF-DT, TSPAN32, ADGRL3, MIR30C1, FBXO34, VWA7, NR2C2AP, OSBPL5, AC009097.4, AC136475.5, PHF6, LINC01224, HIGD2B, ENSG00000224963, MIR3178, MCFD2, RNU4-41P,
SNX11, ONECUT1, TNIP1, GPR31, TENM3, MS4A6A, IMPDH2, PRPF40A, SDHAP1, NARS1P2, PYM1, FAM219A, AC068790.6, TUBB4A, NPTN, BTNL12P, NSUN3, TIA1, AL592494.2, AC069503.3, PNPLA6, ENSG00000137843, ICE2, ZNF827, ENSG00000232983,
FOXN2, ENDOG, LOC101929488, ST20, AC112491.1, ACTL6A, KIF20A, ENSG00000213514, SLC39A10, PCED1B-AS1, CDK11A, GNAI1, RABGAP1L-AS1, ZNF277, DDX39B, ELP5, MGST3, MRI1, LINC01163, RASSF4, ENSG00000227775, ENSG00000257489, GRK6, EXOSC9, SMAD1-AS1,
TGFBRAP1, ABCC4, NPHP3, ACTN1, MALT1, FLVCR1, AC092120.1, EMC1-AS1, ENSG00000275834, VAMP5, CPLX1, AL157937.1, SUCLG1, BPI, IL15, GPALPP1, SLC20A1, PPFIA4, UIMC1, BLZF1, LINC00710, AC093152.1, CENPF, PSMC4, WDCP,
ELAC1, CYP2E1, ENSG00000279840, AC068831.6, ENSG00000249673, ENSG00000267166, UBN1, SAMTOR, AL645608.8, TUBGCP3, CFB, CCND1, HSF1, UNC45A, PARVB, ENSG00000279344, ENSG00000253968, HTT, IFNAR2, TP53BP1, ZNF566, ENSG00000233609, DARS1, FTL, PPP1R14D,
APIP, CLEC2D, PLA2G6, SNHG32, ROCK2, SPN, PBX3, E2F2, PUS10, ENSG00000244265, PAK1IP1, PRKD3, TADA2A, CFL2, AC018521.2, ANKRD44, REEP1, MRPL30, ZNF675, DERA, DOLK, AC097641.2, AC120498.9, ZNF83, AC108673.3,
RBFOX2, LINC02611, ANHX, GFOD2, LLPH-DT, KLHL36, ENSG00000177337, EXOSC4, RBM12B, CIITA, KCMF1, AC048341.2, NUTM2A-AS1, AP005329.3, RAD51-AS1, ODF2, SSB, AL137026.1, ENSG00000234663, ENSG00000229766, TAF4, EIF2AP4, AF127936.1, PTPRG, IRF8,
TTLL11, TCTA, UGT3A2, AC012358.3, ANKRD40, ENSG00000279410, EPB41L2, ZNF674, HARS2, CHPF2, CHSY3, OXTR, GHRHR, LINC01089, IDNK, MAN2C1, AF129408.1, TEN1-CDK3, CLSTN3, ATG13, TMEM156, MAPRE3, DPYS, QTRT2, FAM193A,
HAUS5-DT, PLEKHM2, TMEM33, HEBP2, DNAJB4, TRAPPC8, FMC1-LUC7L2, YEATS2, SLC24A1, PSMD2, ANKRD29, ZBTB20, ITPKB, SLC26A2, RASD1, VOPP1, ATP6V0D1, DENND3-AS1, PPIL2, OTUD4, NAA38, AP001412.1, RNU6-1, IL17RB, IKBKG,
ENSG00000275956, MPRIP, AAMP, RBM47, RUSF1-DT, RPL29, ENSG00000231398, ENSG00000273155, ATP8B2, AC096711.2, AC008906.2, UXT, PSME3, RFXANK, ENSG00000227765, DNAAF4, ADSS2, ENSG00000264070, ATF7-NPFF, PADI2, INTS6, KLHDC4, AC090358.1, PRRC2A, IPO7
